Disease: parkinsonism-dystonia, infantile, 2
Species: Homo sapiens
Database: GenCC gene-disease validity submissions
Identifier: MONDO:0054836

Genes (1):
- SLC18A2 (solute carrier family 18 member A2): moderate (autosomal recessive, Ambry Genetics); strong (autosomal recessive, Labcorp Genetics (formerly Invitae)) PMID:23363473 PMID:26497564
